Organism: Mus musculus
Source: TFLink, small-scale evidence

Targets (9):
- H2-Ea (histocompatibility 2, class II antigen E alpha): inferred by curator [TRRUST]; PMID 29087512, 11258423
- -: inferred by curator [TRRUST]; PMID 29087512, 11258423
- H2-Ob (histocompatibility 2, O region beta locus): inferred by curator [TRRUST]; PMID 29087512, 11258423; inferred by curator [TRRUST]; PMID 29087512, 11258423
- H2-DMb1 (histocompatibility 2, class II, locus Mb1): inferred by curator [TRRUST]; PMID 29087512, 11258423
- H2-Aa (histocompatibility 2, class II antigen A, alpha): inferred by curator [TRRUST]; PMID 29087512, 11258423; inferred by curator [TRRUST]; PMID 29087512, 11258423
- H2-Oa (histocompatibility 2, O region alpha locus): inferred by curator [TRRUST]; PMID 29087512, 11258423; inferred by curator [TRRUST]; PMID 29087512, 11258423
- H2-Ab1 (histocompatibility 2, class II antigen A, beta 1): inferred by curator [TRRUST]; PMID 29087512, 11258423; inferred by curator [TRRUST]; PMID 29087512, 11258423
- H2-Eb1 (histocompatibility 2, class II antigen E beta): inferred by curator [TRRUST]; PMID 29087512, 11258423
- H2-DMa (histocompatibility 2, class II, locus DMa): inferred by curator [TRRUST]; PMID 29087512, 11258423

Transcription factor: Rfxank (regulatory factor X-associated ankyrin-containing protein)
